Organism: Mus musculus
Source: singleCellBase
Tissue: Bladder

Markers, PMID 32460812 (9):
Cd86, Fcgr4, Cd68, Cd163, Lyz2, Cd14, Lyz1, Csf1r, Ms4a7

Cell type: Macrophages, Bladder
Papers: Single-cell RNA sequencing reveals the tumor microenvironment and facilitates strategic choices to circumvent treatment failure in a chemorefractory bladder cancer patient
